4-Methoxyphenol
Homo sapiens, DSigDB

Evidence: PubChem bioassay activity

Targets (3):
- NR0B1 (nuclear receptor subfamily 0 group B member 1)
- PPARG (peroxisome proliferator activated receptor gamma)
- SENP8 (SUMO peptidase family member, NEDD8 specific)
